# regulation of fatty acid biosynthetic process

Organism: Mus musculus
Source: Gene Ontology annotations
Aspect: biological process
Evidence codes: IDA direct assay; IEA electronic annotation; IMP mutant phenotype; ISO sequence orthology

Any process that modulates the frequency, rate or extent of the chemical reactions and pathways resulting in the formation of fatty acids, any of the aliphatic monocarboxylic acids that can be liberated by hydrolysis from naturally occurring fats and oils.

Genes annotated directly (6):
- Nme1 (NME/NM23 nucleoside diphosphate kinase 1): involved in, IDA PMID:37672589
- Scap (SREBF chaperone): acts upstream of or within, IMP (regulates fatty acid biosynthetic process) PMID:16054043
- Eif6 (eukaryotic translation initiation factor 6): involved in, IMP PMID:26383020
- Gip (gastric inhibitory polypeptide): involved in, IEA
- Nme2 (NME/NM23 nucleoside diphosphate kinase 2): involved in, IDA PMID:37672589
- Pdk4 (pyruvate dehydrogenase kinase, isoenzyme 4): involved in, IMP PMID:19627255; IEA; ISO

Further genes annotated to more specific terms (54):
- Pla2g4a (phospholipase A2, group IVA (cytosolic, calcium-dependent))
- Mlxipl (MLX interacting protein-like)
- Gpihbp1 (GPI-anchored HDL-binding protein 1)
- Trib3 (tribbles pseudokinase 3)
- Mid1ip1 (Mid1 interacting protein 1 (gastrulation specific G12-like (zebrafish)))
- Apoc3 (apolipoprotein C-III)
- Abcd1 (ATP-binding cassette, sub-family D member 1)
- Wdtc1 (WD and tetratricopeptide repeats 1)
- Rgn (regucalcin)
- Elovl5 (ELOVL fatty acid elongase 5)
- Kif12 (kinesin family member 12)
- Avp (arginine vasopressin)
- Agt (angiotensinogen)
- Acadl (acyl-Coenzyme A dehydrogenase, long-chain)
- Plaa (phospholipase A2, activating protein)
- Apoc1 (apolipoprotein C-I)
- Nr1h3 (nuclear receptor subfamily 1, group H, member 3)
- Apoa4 (apolipoprotein A-IV)
- Ceacam2 (CEA cell adhesion molecule 2)
- Edn1 (endothelin 1)
- Erlin1 (ER lipid raft associated 1)
- Angptl4 (angiopoietin-like 4)
- Apoc2 (apolipoprotein C2)
- Ceacam1 (CEA cell adhesion molecule 1)
- Erlin2 (ER lipid raft associated 2)
- Cyp7a1 (cytochrome P450, family 7, subfamily a, polypeptide 1)
- Edn2 (endothelin 2)
- Acadvl (acyl-Coenzyme A dehydrogenase, very long chain)
- Il1b (interleukin 1 beta)
- Insig2 (insulin induced gene 2)
- Apoa5 (apolipoprotein A-V)
- Sirt2 (sirtuin 2)
- Anxa1 (annexin A1)
- Kat2b (K(lysine) acetyltransferase 2B)
- Avpr1a (arginine vasopressin receptor 1A)
- Nr1h2 (nuclear receptor subfamily 1, group H, member 2)
- Ptgs2 (prostaglandin-endoperoxide synthase 2)
- Cop1 (COP1, E3 ubiquitin ligase)
- Mapk9 (mitogen-activated protein kinase 9)
- Ubr4 (ubiquitin protein ligase E3 component n-recognin 4)
- Hnf4a (hepatic nuclear factor 4, alpha)
- Lpgat1 (lysophosphatidylglycerol acyltransferase 1)
- Klhl25 (kelch-like 25)
- Brca1 (breast cancer 1, early onset)
- Abcd2 (ATP-binding cassette, sub-family D member 2)
- Insig1 (insulin induced gene 1)
- Dcaf5 (DDB1 and CUL4 associated factor 5)
- Slc45a3 (solute carrier family 45, member 3)
- Srebf1 (sterol regulatory element binding transcription factor 1)
- Pla2g3 (phospholipase A2, group III)
- Fabp5 (fatty acid binding protein 5, epidermal)
- Cd74 (CD74 antigen (invariant polypeptide of major histocompatibility complex, class II antigen-associated))
- Pibf1 (progesterone immunomodulatory binding factor 1)
- Sirt1 (sirtuin 1)

Identifier: GO:0042304
Synonyms: regulation of fatty acid anabolism; regulation of fatty acid biosynthesis; regulation of fatty acid formation; regulation of fatty acid synthesis
Parent terms: is a regulation of fatty acid metabolic process; is a regulation of lipid biosynthetic process
Regulates: regulates fatty acid biosynthetic process
Child terms with annotated genes: negative regulation of fatty acid biosynthetic process (24); positive regulation of fatty acid biosynthetic process (31); regulation of unsaturated fatty acid biosynthetic process (17)
